Organism: Drosophila melanogaster
Source: Gene Ontology annotations
Aspect: biological process
Evidence codes: IMP mutant phenotype

Genes annotated directly (14):
- Poxn (Pox neuro): involved in, IMP PMID:19564899
- TfAP-2 (Transcription factor AP-2): involved in, IMP PMID:25187989
- SP (Sex Peptide): involved in, IMP PMID:16581515
- Trhn (Tryptophan hydroxylase neuronal): acts upstream of, IMP PMID:17376153
- twz (tiwaz): involved in, IMP PMID:25187989
- bigmax (bigmax): involved in, IMP PMID:22910416
- sm (smooth): involved in, IMP PMID:15676023
- sNPF (short neuropeptide F precursor): involved in, IMP PMID:15385546
- Gr43a (Gustatory receptor 43a): involved in, IMP PMID:23178127
- SLC5A11 (Sodium/solute co-transporter-like 5A11): involved in, IMP PMID:23542692
- ovo (ovo): involved in, IMP PMID:19557170
- to (takeout): involved in, IMP PMID:19557170
- mtt (mangetout): involved in, IMP PMID:19564899
- Dsk (Drosulfakinin): involved in, IMP PMID:25187989

GO term: adult feeding behavior
Feeding behavior in a fully developed and mature organism.
Identifier: GO:0008343
Synonyms: adult feeding behaviour
Parent terms: is a feeding behavior; is a adult behavior
